Organism: Macaca mulatta
Source: Gene Ontology annotations
Aspect: biological process
Evidence codes: IEA electronic annotation

Genes annotated directly: involved in, IEA (15):
INO80E, UCHL5, MCRS1, ACTL6A, NUCKS1, RUVBL2, ACTR5, YY1, RUVBL1, TFPT, INO80B, INO80C, INO80, NFRKB, INO80D

Further genes annotated to more specific terms (1):
POT1

GO term: regulation of DNA strand elongation
Any process that modulates the rate, frequency or extent of DNA strand elongation. DNA strand elongation is the DNA metabolic process in which an existing DNA strand is extended by activities including the addition of nucleotides to the 3' end of the strand.
Identifier: GO:0060382
Parent terms: is a regulation of DNA metabolic process
Regulates: regulates DNA strand elongation
Child terms with annotated genes: positive regulation of DNA strand elongation (1)
